CELA3B (Homo sapiens): relations recorded in MSigDB transcription factor motif sets

CELA3B has its expression controlled by GATA1; MYOD1; TAL1; TCF3.